Set: Emerin complex 1
Species: Homo sapiens
Database: Harmonizome dataset CORUM Protein Complexes
Link: http://mips.helmholtz-muenchen.de/genre/proj/corum/complexdetails.html?id=5604
Set type: protein complex
Association: protein-protein complex associations from curated complexes
Measurement: association by literature curation

Genes (8):
- ACTB (actin beta)
- CNN3 (calponin 3)
- EMD (emerin)
- LMO7 (LIM domain 7)
- MYH9 (myosin heavy chain 9)
- MYO1E (myosin IE)
- SIKE1 (suppressor of IKBKE 1)
- SPTAN1 (spectrin alpha, non-erythrocytic 1)
